Organism: Homo sapiens
Source: Harmonizome dataset Phosphosite Textmining Biological Term Annotations
Set type: biological term
Association: protein-biological term associations by occurrence of biological term in abstracts of publications describing phosphosite on protein
Measurement: association by text-mining

Genes (97):
KIT, ARHGDIA, BTK, CAV1, CTTN, ABI1, PRKD3, MAPK3, CHN2, ARHGEF7, CRK, RAC1, BAD, PARD3, ARHGAP15, MYL9, PLD2, PLCG2, SRC, H2BC3, ITGB3, VAV1, ARHGEF2, VIM, PLCG1,
TP53, RASGRF2, GIT2, LIMK2, SHC1, PAK1, IQGAP2, KDR, SH2B3, NOXA1, BCR, S1PR1, PAK3, PXN, RASGRF1, NF2, PPP1R12A, PTK2, CDKN1B, PARD3B, PAK2, TIAM2, PREX1, NCF4, EZR,
CFL1, CBL, TGFB1I1, PAK5, MAP2K7, MSN, AKT1, CAMK2A, MAP2K1, ARHGAP24, DPYSL2, RDX, TJP1, TIAM1, SDCBP, WASF2, ARHGAP35, MAPK1, PGAM1, IQGAP1, CANX, RET, MYL12B, PTPRE, SH3RF1,
MAPK14, STAT3, ITGA4, NCF1, DAB1, STAT5A, RAF1, VASP, GNG12, CEACAM3, FLT3, CSF1R, ELMO1, AKT3, LIMK1, MAPK8, STMN1, AJUBA, MAP2K6, GSK3B, HCLS1, ADD1

Set: rac
